laminin receptor activity
Canis lupus familiaris, Gene Ontology annotations

Combining with a laminin, a glycoprotein that constitutes the majority of proteins in the basement membrane, to initiate a change in cell activity.

Identifier: GO:0005055
Parent terms: is a cell adhesion mediator activity
Aspect: molecular function
Evidence codes: IBA biological aspect of ancestor; IEA electronic annotation; ISS sequence or structural similarity

Genes annotated directly (5):
- MCAM (melanoma cell adhesion molecule): enables, IEA
- BCAM (basal cell adhesion molecule): enables, IBA; IEA
- RPSA (ribosomal protein SA): enables, IEA
- AGER (advanced glycosylation end-product specific receptor): enables, IEA
- DAG1 (dystroglycan 1): enables, ISS; IBA; IEA
